# GO0008601 protein phosphatase type 2a regulator activity

Organism: Mus musculus
Source: miEAA, miRWalk GO mature

microRNAs (9):
mmu-miR-31-5p mmu-miR-17-5p mmu-miR-181a-5p mmu-miR-30e-5p mmu-miR-19b-3p mmu-miR-190a-5p mmu-miR-149-5p mmu-miR-34b-5p mmu-miR-324-3p
